Disease: Stolerman neurodevelopmental syndrome
Species: Saccharomyces cerevisiae S288C
Database: Alliance of Genome Resources disease annotations
Description: A syndrome that is characterized by developmental delay, often with motor and speech delay, mildly impaired intellectual development (in most patients), learning difficulties, and behavioral abnormalities, including autism spectrum disorder and that has material basis in heterozygous mutation in the KDM6B gene on chromosome 17p13.
Identifier: DOID:0081443
Synonyms: KDM6B-RELATED CONDITION; KDM6B-RELATED DISORDERS; NEDCFSA; NEDSST; Neurodevelopmental Disorder with Coarse Facies and Mild Distal Skeletal Abnormalities
Parent terms: is a syndrome; is a Facies; is a Neurodevelopmental Disorders; is a Musculoskeletal Abnormalities
Evidence codes: IEA electronic annotation

Associated genes (1):
- CYC8 (transcription regulator CYC8): implicated via orthology, IEA based on KDM6B (Hsa)
